Set: HP_ELEVATED_CIRCULATING_CK_MB_CONCENTRATION
Species: Homo sapiens
Database: MSigDB 2026.2.Hs, Human Phenotype Ontology
Description: Elevated circulating CK-MB concentration. The concentration of CK-MB (= creatine kinase MB) in the blood circulation is above the upper limit of normal. []
Exact source: HP:0032232

Members (6):
PACSIN3, SLC30A9, DMD, FHL1, DSG2, GAA
